OCIM1
Homo sapiens, Harmonizome dataset CCLE Cell Line Gene Expression Profiles

Human acute myeloid leukemia cell line; established from erythroleukemia blasts, AML M6, of a 62-year-old patient following a 7-year chlorambucil treatment for chronic lymphocytic leukemia. (BRENDA Tissue and Enzyme Source Ontology, BTO_0004622)

Set type: cell line
Association: gene-cell line associations by differential expression of gene across cell lines
Measurement: gene expression by microarray

High expression (792):
RFX3, RIC1, DMAC1, RBM48, ANKIB1, ZNRF4, RCL1, KDM4C, KRIT1, PICALM, GATAD1, CA8, GRID1, DUSP21, JAK2, PPP2R2D, TESMIN, MGC16142, CNOT10, PEX1, MRPL48, ZNF501, CEP57L1, CDC37L1, PLPP6,
BRD10, AKAP9, CC2D1A, KIT, RANBP6, RREB1, UPRT, NEO1, DCAF15, UHRF2, CRYBB2, FNIP1, USP15, ZNF273, ABCB7, SPIN4, RSBN1L, USP48, PLRG1, MTERF1, OGA, PLGRKT, MIER1, TMEM135, YJU2B,
AK3, XK, ARAP1, NSMAF, C11orf21, AURKC, ZNF333, ICAM4, MS4A2, WDR64, ZNF442, SPATA1, LOC100130964, HPSE2, CDK6, ARV1, RB1CC1, BMP6, PGBD2, GLOD5, ABHD5, IL7, SYCP2L, ZNF117, BRWD3,
STK26, SPAST, YOD1, NEK1, MTHFR, GAB2, TBC1D22B, CLCN4, ZKSCAN3, TMEM126B, APOC1, PDIK1L, LOC100506014, FLACC1, SNAP23, ADAM18, LOC100507311, ALAS2, ZPLD1, CD84, RBM7, ZNF563, ARL5A, SIGLEC6, MIB1,
PPP6R3, PAAF1, MKS1, PPOX, PRG3, LOC81691, SYF2, RNF169, ANKRD27, AKAP8L, UVRAG, CREBZF, DEPDC4, NHEJ1, FER, UPF2, ASH2L, HCG11, TFR2, PHTF2, TRAPPC11, RPS6KC1, STX17, TIGD1, BRD4,
UFM1, FBXO39, CCL25, ADGRE3, RNF24, CNTNAP4, PKN1, CTNNA3, ZNF347, IL23R, ADGRL3, PCF11, ZNF560, YPEL4, IL18BP, CSNK2A1, GBP4, TRIM5, ZNF189, IK, MOB1B, MPP1, ARL8B, APOL4, IL27RA,
PDCD4, MED12, SMIM10, HERC1, LOC284561, CR1L, AMHR2, FOXO4, VPS50, SUPT20H, SIRAL2, PIP4K2A, ZNF626, YJEFN3, VN1R1, NKAPP1, LRRC57, LOC653739, GATA1, ESRRB, MYO18B, KLHL1, HIKESHI, TIMM29, FOXN2,
NDUFA13, VPS11, CD164, NBAS, CAB39, HPS1, ARCN1, GBP1P1, PGBD1, ATF7IP2, INTS4, MTARC2, PSMF1, PPHLN1, GBP5, TP53INP1, ACSM3, HDAC6, PHF6, LRRC7, TIMM44, EPOR, ZNF317, CCAR1, PSMA4,
DYRK1A, AQP10, MOV10, TDRG1, MTREX, GDPD1, NUMA1, GYPB, RFESD, RSF1, FAM53B, ORC5, DDX39A, ZNF614, ST3GAL2, RRAGB, QNG1, STAT1, SPN, XPNPEP1, HMBS, VWA5A, GPR85, DVL2, MED25,
ZNF627, ZFP3, C4orf33, GMIP, SLC4A1, RLN1, CRBN, GAB3, CLNS1A, EPB41, SNRNP48, LCA5, LOC100506258, ATP6V1H, ATF6, WDR45, HEATR9, LOC401134, VAPA, AHSP, GYPE, ABCC13, LRRC3B, PTBP3, HINT3,
MINDY3, KCNE3, HBS1L, TDRD3, TBC1D12, MS4A3, HBG2, PHF21A, SIRT3, CHKA, NPL, GNL1, RPP30, EIF3A, STAM, CCNDBP1, APOE, CHPT1, NFE2, RNF121, SLC13A3, SPESP1, MORC3, TIGD7, INTS4P1,
USP20, RAB6A, NXF3, EXOC6, C2orf80, IARS1, DDN, TMEM126A, CDC5L, BTN3A3, FYRD1, FAM20B, RRN3, ZNF197, ADAM2, RTCA, RENBP, MGC16275, GDI2, SLC27A2, SNHG1, PDZD8, FBXO7, TM6SF1, GIGYF2,
NCOA2, GFI1B, TADA3, CIRSR, ZNF789, FECH, ZNF426, TLK1, CTTNBP2, TSPAN32, ASF1A, ANK1, ZNF225, CSF2RB, KCNH2, SLC25A37, GYPA, GDF11, MAX, ATP6V0A2, SENP7, TAF8, GPR146, DCAF6, CRADD,
USP51, FAXDC2, WDR48, USP24, FLOT2, GTPBP2, GMPR, SUPT6H, SKA1, SLC11A1, HSPA6, VCPIP1, LOC154872, APOOL, NMI, CFAP47, ENOX2, ERMP1, COL6A5, OTP, SPTA1, SOS1, RAPGEF2, EPB42, MYL4,
TENT2, NET1, ZNF208, SNAP29, PRKAR2A, TYK2, ASNS, PRG2, FAM53C, MTMR3, CMPK2, IPO11, AAMDC, NEBL, AARS1, FHAD1, ZKSCAN8, CANX, HNRNPLL, CCSER1, TRIQK, RLN2, SPIN3, ZNF345, ARFIP1,
IGF1, TBC1D23, PAFAH1B2, SAMD9L, RHOT1, PIP5K1B, ERMAP, SAMSN1, CSPP1, RYR3, NKAPD1, ATF7IP, MID1IP1, PCGF5, PRIMPOL, ECSIT, ZNF224, CPOX, KCNT2, ZNF138, RHAG, KEAP1, SGMS1, SLC10A7, PARD3B,
OAT, MICU1, EED, CYP51A1, ZSCAN32, PABIR3, CPT1A, ABCC4, UFL1, H1-0, ACSM1, RHOXF1, CFAP210, CA1, PRKCQ, MAN2A2, CBR4, RIOK3, KIAA1586, PRKACB, CLIC2, LDB1, KATNA1, DECR1, RSAD2,
MARCHF1, IRF1, CROT, DDX53, KMT5A, CPQ, NRDC, WARS1, ELOF1, BNIP3L, PPIL3, ZNF252P-AS1, DDO, TXK, PTPN22, LOC100506405, EIF3G, KMT5B, ZNF14, DNM2, ZFC3H1, PHACTR4, NADSYN1, ZNF641, CD36,
ATP13A1, ACBD6, HBD, KLF1, DCAF4L1, RNF144A, TLE3, ZNF559, MXD1, LOC100506827, ZNF611, ARHGAP15, SMARCA4, BEX4, ZNF677, PRMT9, TMEM154, THEMIS2, ADAM28, NARF, HPF1, PTPRC, KEL, GALC, SATB2,
ZNF572, FRG1, ZNF763, INTS6L, LEPR, ZNF518A, TMEM70, ATF2, NARS2, LIAS, CDC14A, NT5M, ORC3, LOC286149, INPP5D, RBM12B, COPS5, ZBTB16, VPS13B, ZNF394, ITPR1, RHEBL1, ARHGEF6, FBXL20, ABCB10,
SGCZ, HOOK3, FPGT, PPP2R5D, AIFM1, TBPL1, IL15, NIPAL2, BTN3A2, UBAC1, USP28, IRX1, ZIK1, ZNF461, DZIP3, GHITM, SMNDC1, MAN1A1, ZNF229, NATD1, XAF1, UBASH3A, UBR3, FAM114A2, ESR2,
ZNF441, OR2L13, SOCS2, BCL2L11, TRIM25, MYO16, IFT122, SNX5, INPPL1, USP35, BRAP, SRBD1, RTN3, FPR3, SH3BGRL, EPCIP-AS1, PHF3, ZNF491, ZNF311, YIPF2, CASS4, SACK1A, SAMD13, ZNRF1, DDX43,
SERPINI2, FEM1A, ZSCAN12, PSTPIP2, LMO2, NBR2, ZNF418, OSBPL6, MINPP1, SLC40A1, MAPK1, ZNF451, UROD, IFT74, LAMTOR3, FN3K, P2RX7, RAB33B, TUBB1, ZNF136, GCSAML, RSL24D1, SPCS2, ICAM5, TAL1,
SPTB, USP33, CCNG1, KRT222, ZNF34, RCBTB1, SP140L, TRIM33, TRDN, ITGA2B, SCAF8, ZBTB34, STXBP6, FAM178B, APOBEC3C, TAP1, CTCFL, THYN1, CLCN5, FAM81B, IL22RA2, ZNF44, PPP1R12A, SLC6A19, TRANK1,
IKZF4, KDM6B, ASIC4, STX7, CLCN3, WT1-AS, KLRC3, ANKFN1, HBBP1, ESYT1, CWC22, ANP32B, LRIG2, ERI1, STXBP5, KRT2, EPRS1, ZSCAN25, MARCHF2, COLQ, LOC643201, SLCO4C1, SUSD1, ZNF582, KMT2A,
LARS1, ZRANB1, UBR5, CES5A, BUB3, KAT8, FNTA, ITPR2, RELT, ASPRV1, PSMB9, ARFGEF1, SIGLEC17P, CFP, LOC100505776, RBM43, CYP2E1, MOB3B, BRD8, ZFYVE1, PTH2R, WSCD2, TRAPPC6B, PARP11, TXNIP,
PJA2, ST7L, TENM1, IKZF5, LIN9, RPS3, EXOSC8, ZNF568, BTRC, DNMT1, MAT1A, ZNF528, THAP9, TFDP2, CNNM2, TMEM60, CREG1, PPP1R15A, LOC728743, CCDC28A, ZBTB44, HLA-E, DNAJC6, CEP57, ZFPM1,
KLHDC8B, BUD31, BTN3A1, PTAR1, ABHD16A, USP6NL, FAM117A, ADHFE1, SIGLEC10, NSMCE2, AKIRIN2, ADGRD1, NUFIP2, ZNF318, GPR65, SENP6, KIF2A, ZNF765, SPTLC2, FAM24B, NCAPG, FCER1A, ZKSCAN5, PIM1, TMPRSS15,
LAMTOR1, DSTNP2, APLNR, ZRANB3, SRP72, ZNF788P, MYO1D, GET1, FOXO3, TBCE, DHH, WBP1L, HSD17B11, RBBP5, MED23, ZNF876P, BRWD1, PRCP, CRYBB2P1, MACO1, GATB, GIGYF1, STAT5A, ZNF708, TSC1,
RASSF5, AGO2, LOC286367, TLR3, ARL15, STX8, TXN2, DMTN, PLN, ARMH3, RAVER1, ZNF391, KRI1, VRK2, ZNF160, ISOC1, ADGRE2, ZNF416, N4BP2L1, ZNF254, FURIN, C2, KIN, CCNY, ATP6V0A1,
PARP14, LIN37, LOC441666, LOC100506713, EPHA3, USP44, GALK2, ADAMTS14, MND1, SLC27A6, MAPRE3, COX10, CR1, DIP2A, RNF130, SLC30A6, TTC32, CAPN7, ATXN7, HERC2, TMEM14C, ELMOD2, LYL1, TIGD4, RGS6,
NDUFS8, SIK3, PPIEL, PBRM1, ZBTB48, KIF22, FBXL12, ZNF680, LTC4S, RLIM, ADAM17, BOLA3-DT, HEPH, GPR63, E2F3, UBE4A, FLT3LG

Low expression (435):
UQCR11, CYP2A7, UBL3, NDUFB2, TMEM268, TOP6BL, ARHGAP23, UTS2R, AKR7A2, FBXW9, ZFHX3, ADCK2, LSG1, TBC1D16, B4GALNT4, FFAR4, RGL4, MUC5B, RAI1, MRPL53, LOC100507156, TRMT61A, SLC2A8, NDUFA11, ABTB2,
PGR, RGS3, FOXP3, SPTAN1, GPRIN1, TSPAN9, CACNG8, STRA13, SLC25A29, SPTBN1, DBNL, TTYH3, TEX264, NEDD8, GAS2L3, ENHO, RGS12, SLC12A2, LDHD, TSSK1B, RAB11FIP5, PFN2, POMT2, FITM1, WNK4,
GNB5, DUSP14, RCN2, RASSF4, PSPN, URGCP, TEDC1, LPCAT1, CAPN5, SIGLEC11, KRT14, RASIP1, CELF4, TCTN2, CYREN, GNA12, COPRS, B3GNT1, DALRD3, ABHD17C, SYNE2, IMPA2, PER3P1, DNAH10, DTX1,
GK2, MRPS17, IFNGR2, TRBV10-2, CDH24, RFX2, SCAPER, IL17C, LINC00184, TOMM7, TRIO, KIAA0930, SLC2A6, FBXO36, PUS7, GRIN1, SERPINB6, BAHCC1, PGM1, KCNQ2, ADCY3, MBOAT2, SNN, SBF2, SOX4,
DENND2B, CDKN1A, ITGB1BP1, FOXG1, SLC46A2, SPATA12, BTBD9, CYP26B1, HOXA-AS2, LY9, SOAT2, CCM2, DNAAF10, SLC5A2, WWC3, PPDPF, TEF, MAPK8IP1, CCNO, GEMIN6, MPV17L2, CETN2, CFAP46, LEFTY2, TTLL2,
RCVRN, OTUD1, NSMF, ENO1, ASB10, UBE2D4, PHGDH, SVIL, SLC19A1, MEX3D, LOC100507403, WDR54, HEXIM2, ARHGEF25, IFNK, LITAF, TIMMDC1, LOC100506388, KCNH6, SPDEF, TMEM138, COPS9, NUDT9, TUBA3C, AMZ1,
HSP90AA1, NTAN1, FCGBP, UBE2NL, UBTD2, NPTXR, TIGAR, HSD11B1L, METRN, ARHGEF3, GAA, CTDSPL, PLXNB1, TDRD5, ANKS6, PTRH1, BPIFB2, HILPDA, KCNH1, C5orf47, MRPL33, LGALSL, AHSA1, MUM1, IMPDH1,
ZNF287, FAIM, DYNLL1, SIPA1L1, DPH2, DMXL2, SELENOW, PNO1, CYS1, CIB2, ARMH1, RAB8A, LRTM2, RAB1A, GFM1, NME1, ITIH1, UNC13A, AOPEP, SLC38A1, RHO, TP73, ANO2, FAM107B, TMEM95,
AKTIP, AMZ2, PACS2, SEC14L2, ALG14, GPR173, TMEM266, CYP17A1, HIF1A, PSMG3, CCDC24, C12orf75, TNFRSF12A, SACK1C, GPR4, TMEM134, DDX56, ENDOD1, FMNL1, ABR, NKX3-1, MANBAL, YAE1, ARHGDIG, LOC440028,
TELO2, EGLN1, PPP1R13B, TRAF3, CCSER2, FAM181B, VMO1, MTG1, DNAJB5, LOC100129034, OLFML2B, MINK1, DUSP15, BGN, SPIRE1, LOC100630918, SPIRE2, POLD2, CSNK1G3, PLXNB2, SIVA1, DLGAP4, FOXI1, AP1S3, TMEM105,
KCNH4, NPHP1, NAGS, COMMD10, DENND11, DBI, ADM, KLHL10, FJX1, TMEM239, TFB2M, MAEL, JOSD2, RELL1, SEMA4F, POMP, HYAL2, TAT, HDHD5, SH3PXD2B, NDUFS5, TUSC2, KIAA0087, ZMYND19, MICOS13,
TULP3, PDLIM2, PCSK1N, RIPK3, CARD19, LGI1, CLBA1, CAPN14, USB1, EFNA2, TMEM47, SMO, NINJ1, TSBP1, NT5C3B, GOT2, TSLIG3A, PHGR1, SLC22A8, WFS1, TMEM147, ST6GALNAC4, FGF23, SERPINA1, ELAPOR1,
CACNA1G, NDUFAF8, EIF4G1, SLC25A24, TTC39C, PRSS50, RAPH1, PLEKHA1, KHDRBS3, POU4F3, ABCA17P, BOD1, ANO4, INA, RSPH1, UQCRQ, PYCR3, FBXL16, IGFN1, CSPG5, LOC647323, CNIH2, CACTIN, SLC15A1, LOC284632,
POLR2I, LILRB3, CKAP4, HIVEP3, CDK5R1, LOC100129550, LHFPL5, HNRNPAB, SRGAP1, DUSP9, NEUROD4, TEKT5, KNOP1, CLPTM1L, CMTM4, S1PR2, CD27, SRFBP1, NHP2, CDR2L, HABP4, PHAX, SEPTIN9, FBLN5, RTEL1,
SETD3, LOC285423, HAPLN2, LPCAT4, SIGLEC8, KCNC4, LOC151484, STUB1, CCDC140, CYB561D2, DUSP11, CDK2AP1, SORCS3, ADCY9, FAM185A, FAM177A1, LSMEM2, BARX1, TJP1, APBB1, CLMB, ABCB11, LINC00305, CISD1, CACFD1,
MVB12B, DHDH, CXCR1, PAK3, PCNX1, SCN1A, MFSD2A, MATN4, CHST5, COL14A1, COXFA4, HOXA-AS3, KAZN, UBE3C, BIN1, MICOS10, ISCA2, APBB2, PLEKHG5, RPGRIP1L, CCDC86, ZMIZ2, SRSF7, LRRC45, TRAT1,
KLF2, HSF5, EEPD1, ENC1, TNK2, CRAT, PGP, CSNK1G2, CACHD1, MGST3, MICALL1, PPP4R3C, PDIA4, POU3F3, SSTR1, PID1, P4HA2, ITPKA, BDKRB2, PRR7, QTRT2, SLC35B1, GPBAR1, TNNT2, PRELID3A,
NXN, DENND3, C9orf163, SRRM3, AK1, ETAA1, LOC100506834, GMPPB, MMAB, RALGPS2
